# positive regulation of type III hypersensitivity (GO:0001805)

Organism: Mus musculus
Source: miEAA, GO Annotations indirect mature

microRNAs (1):
mmu-miR-127-3p
